adult abdominal segment 5
Drosophila melanogaster, FlyBase phenotype annotations (phenotypic class, or the anatomical structure affected)

Any abdominal segment 5 of the adult.

Identifier: FBbt:00003029
Parent terms: is a abdominal segment 5; is a adult anterior abdominal segment
Child terms with annotated genes: abdominal tergite 5 (21); abdominal sternite 5 (8)

Genes whose perturbation gives this phenotype (22):
- Pcl (Polycomblike): Pcl<1> (ectopic) PMID:11274417; Pcl<1> (somatic clone) PMID:6813190
- hth (homothorax): hth<k1> (ectopic, male) PMID:16510782
- gpp (grappa): gpp<1A> (male) PMID:15371351; gpp<72A> (male) PMID:15371351; gpp<IN1> (male) PMID:15371351; 1 more
- lncRNA:iab4 (long non-coding RNA:iab4): lncRNA:iab4<302> PMID:3935319
- polybromo (polybromo): polybromo<Δ86> (ectopic) PMID:23136390
- Trl (Trithorax-like): Trl<R85> (ectopic) PMID:23136390
- E(z) (Enhancer of zeste): E(z)<Trm> (ectopic) PMID:11729158; E(z)<Trm> PMID:11729158
- Ser (Serrate): Ser<RX82> PMID:16125166
- ph-p (polyhomeotic proximal): ph-p<40> (ectopic)
- Polr2B (RNA polymerase II subunit B): Polr2B<Z43> (ectopic, male) PMID:18076572
- Hsc70-4 (Heat shock protein 70 cognate 4): Hsc70-4<54.1> (ectopic) PMID:11274417
- abd-A (abdominal A): abd-A<iab3-277> PMID:2575516; abd-A<iab3-277> PMID:3935319; abd-A<iab4-302> PMID:3935319; 2 more
- brm (brahma): brm<2> (ectopic) PMID:23136390
- Gug (Grunge): Gug<1757> (somatic clone) PMID:15454535
- Asx (Additional sex combs): Asx<3> (ectopic) PMID:11274417
- CtsL1 (Cathepsin L1): CtsL1<unspecified> PMID:9662479
- Scm (Sex comb on midleg): Scm<D1> (ectopic) PMID:11274417
- Abd-B (Abdominal B): Abd-B<Fab7-2.prom-scs> (male) PMID:12397100; Abd-B<iab7-Spth> PMID:3935319; Abd-B<S10> PMID:28305557; 10 more
- Dsp1 (Dorsal switch protein 1): Dsp1<1> (ectopic) PMID:11139505
- Pc (Polycomb): Pc<3> (ectopic, male) PMID:18076572; Pc<3> PMID:6813190
- trx (trithorax): trx<B11> (ectopic, male) PMID:18076572; trx<E2> PMID:31547845; trx<1> PMID:31547845; 2 more
- kis (kismet): kis<1> (cell autonomous, somatic clone) PMID:10021337; kis<S> (cell autonomous, somatic clone) PMID:10021337; kis<2> (cell autonomous, somatic clone) PMID:10021337

Further genes annotated to more specific terms (19):
arm, bab1, bab2, CTCF, Efa6, egh, exd, Fili, Glut1, JIL-1, kkv, lgh, pat, pns, Prosbeta6, sub, Sxl, tfc, Utx
